Relations of Homo sapiens DNAH7 in curated interaction databases, through Pathway Commons

DNAH7 interacts with ARF6 (BioGRID) [PMID 35844135]; C9orf72 (IntAct) [PMID 27103069]; CALM2 (IntAct) [PMID 16512683]; CKAP4 (IntAct/BioGRID) [PMID 30021884]; DISC1 (IntAct) [PMID 29961565]; DYNC1H1 (IntAct) [PMID 20360068]; DYNC1I2 (IntAct/BioGRID) [PMID 20360068, 28718761]; DYNC1LI1 (IntAct) [PMID 20360068]; DYNC1LI2 (IntAct) [PMID 20360068]; DYNLL1 (IntAct) [PMID 20360068]; DYNLRB1 (IntAct) [PMID 20360068]; DYNLT1 (IntAct) [PMID 20360068]; DYNLT3 (IntAct) [PMID 20360068]; EGFR (BioGRID) [PMID 28065597]; FOLR1 (IntAct) [PMID 20360068]; FOXA1 (BioGRID) [PMID 27926873]; GABARAPL2 (IntAct) [PMID 17353931]; HEXIM1 (BioGRID) [PMID 29845934]; NR3C1 (BioGRID) [PMID 31182584]; NSUN2 (IntAct) [PMID 20360068]; PPP1R12A (IntAct) [PMID 20360068]; STARD7 (BioGRID) [PMID 33961781]; UBC (BioGRID) [PMID 23314748]; YWHAG (IntAct/BioGRID) [PMID 36931259]; YWHAH (IntAct/BioGRID) [PMID 36931259].
DNAH7 interacts with YWHAQ (IntAct/BioGRID) [PMID 36931259]; ZMYND8 (BioGRID) [PMID 25593309].